# HeadandNeck_Sengupta06_429genes

Organism: Homo sapiens
Source: GeneSigDB
Tissue: Head and Neck Cancer
Study organism: Human
Platform: affy_U133Plus2
Source paper: PMID 16912175, SuppTable3b1

Supplementary Table 3b: Genes whose expression is downregulated in tumors

Genes (356):
CIMIP1 PDZK1IP1 S100A9 MORN3 UPK1B SCGB1A1 AC004696.1 MUC4 KRT14 VWA5A DRC11 PI3 DYNLRB2 TOGARAM2 DNAI3 TMEM154 TTC21A DYNLT5 FAM229B DNAI4 AP000322.53 PRSS23 BANK1 LCN2 VPREB3
RALGPS2 AC130352.1 ABCA13 CCDC81 LZTFL1 SPATA17 TMEM190 CCDC17 AC037193.1 TUBA1A LRG1 BPIFB1 GSTA3 ZBBX CFAP53 NEK11 DRC3 SYBU LRRC10B TCEA3 ANKRD37 CAPSL B9D1 CYP4B1 WDR13
CFAP300 CDHR3 DNAI2 LRP11 TACC2 SERINC4 ATP10B KATNB1 PPIL6 TEKT1 MS4A8 RSPH9 TTC29 AC069213.1 ADH1C DHCR24 SPEF2 MT1E ADGRF1 ALOX15 CIMAP3 RIBC2 CKB ELF3 RIBC1
TJP3 TMC4 IL20RA SLPI ERICH3 DNAH7 FUT2 FAM81B RHOV S100P ERICH5 MSMB PACRG RP11-620J15.3 U4 DRC9 PRR18 CABCOCO1 BACE2 AK9 AKR1C3 MGLL CXCL1 SPATA33 EPPK1
RSPH4A SPAG6 ASS1 DNAH5 HYDIN POR MORN2 AC091172.1 MS4A1 CD19 DMKN ADSS1 ABHD14B CXXC5 DNAI7 SNTN CFAP126 ANXA11 TEKT2 VWA3B WFDC2 BCO2 CFB CFAP206 RRAD
IMPA2 FBXO15 CLDN10 RP11-867G2.2 FKBP1B C1orf87 FAM216B SPA17 PTGR1 DNAH9 DNAH12 SAXO2 C7orf57 SPMIP6 ABLIM1 RBM24 CC2D2A SCGB2A1 MUC13 PTPRN2 DNAAF4 CFAP52 C6orf118 TRIM7 EPB41L4B
SORBS2 EFHC1 ODAD1 EML6 COBL PROM1 NQO1 TNFRSF21 PIH1D2 RN7SK CLDN7 CR1 TFF3 SERPINB3 ENKUR SMDT1 LTF PRR15 UBXN10 ATP12A CFAP276 CATSPERD SAA1 TMEM231 AGBL2
CGN ALDH3B1 SERPINB7 NBEA B3GNT7 CLXN ARSD MAP3K19 RSPH10B2 PRDX5 DNAH2 PIERCE1 CFAP45 TUBA4B CFAP184 GSTA1 ADIRF PRDX1 TRAK1 CSTB CDH26 OMG VPS37B TUBB2A ALDH3B2
CAPN9 SERPINB4 CRACDL HOATZ LRRC34 SELENBP1 CFAP95 DNAJA4 TCL1A CCNO GCLM CETN2 CIMIP2B CAPS IFT172 BBOF1 SLC22A16 IFT57 SLC16A5 MYO1D PLCE1 MORN5 FCRLA SYTL4 KRT4
FMO5 CFAP47 ECRG4 ZMYND10 DRC1 SERPINB6 VNN3P PIAS3 EVA1C SIX2 DNER CD55 PCP4L1 DRC8 TSPAN1 SLC22A4 FOXJ1 VILL BNIPL DAW1 C19orf33 FAM174B MIR34C EFHB GON7
MUC16 KLHDC9 SPAG17 CHST6 DNAI1 FAM149A PLAAT2 CFAP251 FAM3D AGR2 INAVA DNAAF1 CLIC3 ST6GALNAC1 SMIM5 CFAP161 SLC27A2 SYNGR1 CFAP90 CFAP210 H2BC21 TMEM40 SPATA18 TEX9 CFAP43
EZR TTC9 NMU KCNRG MUC20 SPAG1 ARMC3 CHST9 STOML3 CR2 DNALI1 TPPP KRT7 KLF8 AQP3 MUC1 DUOX1 ODAD2 WDR54 AC087269.1 DRC10 PAX5 SLC44A4 ARMC2 ROPN1L
CIMAP1B FAM131A ZFYVE21 TNFSF11 TUBB4A CFAP263 CES1 SLC60A1 PIGR ZMYND12 RSPH1 CFAP299 POU2AF1 BASP1 CLIC6 TSGA10 TSPAN6 CCDC181 FAM3B IFTAP AKAP14 KCNE1 CRYL1 AHNAK2 ANKRD35
C11orf52 MYO7A TMPRSS4 TOX3 C1orf116 P4HTM DNAL1 EPPIN FANK1 CCDC190 MDH1B LRRIQ3 CCDC74A DRC2 IFT54 TMEM45B DNAH10 ALDH1L1 VTCN1 SAPCD1-AS1 AK7 DNAAF6 RNU1-1 TUBB3 TMC5
CIB1 SNORA63 SLC2A10 PSENEN TTC12 TUBB4B
